Organism: Homo sapiens
Source: Harmonizome dataset Pathway Commons Protein-Protein Interactions
Set type: interacting protein
Association: protein-protein associations from low-throughput or high-throughput protein-protein interaction data
Measurement: association by data aggregation

Genes (2):
VPREB1, IGHM

Gene set: VPREB3
pre-B lymphocyte 3. The protein encoded by this gene is the human ortholog of the mouse VpreB3 (8HS20) protein, is thought to be involved in B-cell maturation, and may play a role in assembly of the pre-B cell receptor (pre-BCR). While the role of this protein in B-cell development has not yet been elucidated, studies with the chicken ortholog of this protein have found that when overexpressed, this protein localizes to the endoplasmic reticulum. The mouse ortholog of this protein has been shown to associate with membrane mu heavy chains early in the course of pre-B cell receptor biosynthesis. Expression of this gene has been observed in some lymphomas. [provided by RefSeq, Apr 2015] (NCBI Entrez Gene Database, 29802)
Link: http://www.ncbi.nlm.nih.gov/gene/29802
